Phenotype: epibranchial placode
Species: Danio rerio
Database: ZFIN single-gene phenotypes, by affected structure or process
Description: Neurogenic placodes that generate neurons of the distal facial, glossopharyngeal and vagal ganglia, which convey sensation from the viscera, including pharyngeal endoderm structures, to the CNS.  The epibranchial placodes are positioned ventrally to the ear and dorsally to the posterior pharyngeal pouches.
Identifier: ZFA:0001294
Synonyms: epibranchial placodes
Parent terms: is a neurogenic placode; part of peripheral nervous system
Child terms with annotated genes: facial placode (3); glossopharyngeal placode (4); vagal placode 1 (2); vagal placode 2 (2); vagal placode 3 (2); vagal placode 4 (1)
Aspect: zebrafish anatomy

Genes whose perturbation gives this phenotype (2):
- bmp5 (bone morphogenetic protein 5): (decreased size) WT + MO1-bmp5 ZDB-PUB-050810-2
- tdgf1 (teratocarcinoma-derived growth factor 1): (morphology) tdgf1<tz257/tz257> ZDB-PUB-070122-31

Further genes annotated to more specific terms (3):
fgf10a, fgf3, sox32
